Organism: Canis lupus familiaris
Source: Gene Ontology annotations
Aspect: biological process
Evidence codes: IEA electronic annotation

Genes annotated directly (2):
- AKT3 (AKT serine/threonine kinase 3): involved in, IEA
- EDN1 (endothelin 1): involved in, IEA

GO term: positive regulation of artery morphogenesis
Any process that activates or increases the frequency, rate or extent of artery morphogenesis.
Identifier: GO:1905653
Synonyms: positive regulation of arterial morphogenesis; positive regulation of arteriogenesis; up regulation of arterial morphogenesis; up regulation of arteriogenesis; up regulation of artery morphogenesis; up-regulation of arterial morphogenesis
Parent terms: is a positive regulation of developmental process; is a regulation of artery morphogenesis
Regulates: positively regulates artery morphogenesis
